Gene list: Liver Mass
Species: Homo sapiens
Database: Harmonizome dataset DisGeNET Gene-Phenotype Associations
Link: https://www.disgenet.org/browser/0/1/0/C0240225
Set type: phenotype
Association: gene-phenotype associations curated from genetic association studies
Measurement: genetic association by data aggregation from genome-wide association and other genetic association studies

Genes (33):
- MTOR (mechanistic target of rapamycin kinase)
- GPT (glutamic--pyruvic transaminase)
- G6PC1 (glucose-6-phosphatase catalytic subunit 1)
- ADIPOQ (adiponectin, C1Q and collagen domain containing)
- PPARA (peroxisome proliferator activated receptor alpha)
- NPC1 (NPC intracellular cholesterol transporter 1)
- COX8A (cytochrome c oxidase subunit 8A)
- FGF21 (fibroblast growth factor 21)
- GATA6 (GATA binding protein 6)
- CALCA (calcitonin related polypeptide alpha)
- HAMP (hepcidin antimicrobial peptide)
- FGF23 (fibroblast growth factor 23)
- CEACAM5 (CEA cell adhesion molecule 5)
- ACE (angiotensin I converting enzyme)
- LEP (leptin)
- SOAT2 (sterol O-acyltransferase 2)
- DPP4 (dipeptidyl peptidase 4)
- MTX1 (metaxin 1)
- KLF6 (KLF transcription factor 6)
- FAP (fibroblast activation protein alpha)
- VEGFA (vascular endothelial growth factor A)
- AFP (alpha fetoprotein)
- AGT (angiotensinogen)
- CERS2 (ceramide synthase 2)
- STK11 (serine/threonine kinase 11)
- GCG (glucagon)
- REN (renin)
- LPL (lipoprotein lipase)
- TNF (tumor necrosis factor)
- KRAS (KRas proto-oncogene, GTPase)
- THRA (thyroid hormone receptor alpha)
- IL6 (interleukin 6)
- PCNA (proliferating cell nuclear antigen)
